OLIG1 (oligodendrocyte transcription factor 1)
Homo sapiens, ChEA3 tissue library, upper GI

Content: genes co-expressed with the factor in samples of this tissue

Co-expressed genes (300):
RP13-177J6.3, ANP32CP, RPS20P1, MCIDAS, RP3-348I23.3, KRT8P37, LSM3P4, DDX3P1, CIMIP6, HBS1L, ADAM3B, RP11-82O19.2, GABRR1, PROP1, RP11-173A6.2, KRT8P45, CD7, PPIAP14, RPL39P38, CTD-2311A18.1, RPL6P30, EFL1P1, AC010091.1, RP11-333A23.1, RP11-215P8.1,
ZBTB42, ACSM1, RP11-561B11.1, LYG1, RERGL, RPS17P5, TSACC, S100A11, AC069513.1, ZFP14, RP11-886H22.1, PNKDP1, SGCG, ZNF446, CCDC192, IRF7, OSM, AC005176.3, OR1AA1P, MTND5P31, AC007365.4, RP11-458I7.1, NMNAT3, OR10J4, ATP5F1EP1,
KIR3DL1, DUXB, RP4-742C19.12, TOMM22P4, CAMSAP3, AC004893.10, PSMB7P1, RP11-747H12.1, GYG1P3, OR2M5, KLRF1, ZBTB8OSP2, ATP5PDP1, LRRC26, STOML3, OR10A7, SNX19P1, DNAJA1P1, VGLL2, RP11-556G22.1, TRPC6P1, OR8C1P, ANO3, RP11-31K23.1, MT1HL1,
AC018880.1, LAIR2, PUSL1, CH17-472G23.1, AF241726.2, CD19, BTBD8, AC007204.3, PGAM4P1, RP11-323I15.3, ZNF699, SH2D1A, NANOGP6, WDR38, CTA-246H3.11, CAB39P1, SAPCD2P4, CES5A, MTCO1P19, ACVR1B, IFNG, ETHE1, MRPL54, NEUROD6, AC010975.2,
ADAT1, ANGPTL5, SLC6A3, PEBP1P3, CTC-512J14.5, AC006987.4, CST7, TEKT4, MRPL19, RP1-215K18.4, RP11-795A2.3, CDC26, PRR7, RP11-277P12.6, TCEAL4P1, LRRIQ3, ANKRD37, RPL18AP8, NKG7, RAPSN, AP001425.14, ZNF396, OR56B1, PKD1L1, BCKDHA,
ST13P14, RP11-583F2.6, XCL2, ANAPC10, RP1-91J24.1, FGFBP2, RP5-837O21.8, RP11-321L2.3, CTC-451A6.5, STN1, RHBDF2, OGFOD2, NPNT, GZMA, AC092106.1, RPL21P32, IGHVII-44-2, RPL29P11, RP11-467J12.4, SLC4A10, UTS2, TMBIM7P, RP11-384D10.1, OR5P1P, RP11-28P17.3,
UGT2B25P, ARHGAP8, CD79B, RNF111, CEMP1, RP11-377D9.1, FAM174C, AC018712.2, RP11-114F3.5, AC092798.2, MT1G, RP11-244K5.7, CARD16, KLRB1, CFHR3, RP11-529G21.3, MRTO4, WBP1LP2, TMEM102, RPS29P13, OVOL2, TIMM23, CHRNA4, RPL36AP26, S100A10,
NRIP2, VAMP5, RP11-349A22.2, TPT1P12, METTL18, AC114755.2, PROX2, HSPD1P9, POC1A, EIF3FP1, HSD3BP1, PIERCE1, NPY5R, CHMP6, MGST2, PRELID3BP11, RP11-364B6.2, CTAGE8, TERT, MANSC1, IGHV1OR15-1, RP11-294C11.4, SLC67A1, DDT, RASL10A,
TPO, ANKRD22, CAPG, HNRNPRP2, IL23A, TRIM49, RP11-265B8.5, RP11-820K3.2, CYP4A22, AC145212.1, OACYLP, ANKS4B, KLF8, OR4F13P, RNFT1P2, MTND4P31, ELL2P2, GS1-304P7.1, RP11-621K7.1, RP5-859I17.2, DPEP3, LTB4R2, PSME1, AC006153.3, RP11-346C16.1,
RP11-113K21.1, NDUFA8P1, HTR1F, HINT2, RNASE11, DPH6, RP11-744K17.3, WDR59, IGKV2-23, PCDHA6, TRIM64EP, PRM3, BCAT2, TMPRSS13, CYB5AP4, FAM241B, DCDC2, NXN, PTPRCAP, COA5, SLC25A14P1, AC226119.4, DLL3, RPL23AP37, S100Z,
AF228730.8, COMTD1, EDN2, AC007389.2, AGPS-DT, GZMH, DPRXP4, SLCO4C1, CCNO, MTATP6P13, EXOSC5, RP11-537I16.2, TRGV10, RP11-328L11.1, RNF214, MT1H, RPL31P56, PFN1P6, AVPR2, ELOCP22, PCP4L1, OR10J8P, TRIM60, IFITM8P, RP11-462D18.2,
LYSMD2, ADAM20, SCGB2B2, ZNF90P2, RP11-249L21.2, DBI, AC097533.1, DCDC2C, TMEM267, RP11-829H16.1, EEF1A1P28, OFD1, IDUA, REM1, AC145212.2, PCBD2, SENP8, PNPLA4, TSTD2, LRRFIP1P1, C19orf33, MRPS11, DNAAF3, MTARC1, HYAL4
